Disease: colitis
Species: Mus musculus
Database: Rat Genome Database disease ontology annotations
Description: An inflammatory bowel disease that involves inflammation located in colon.
Identifier: DOID:0060180
Synonyms: colitides
Parent terms: is a inflammatory bowel disease; is a colonic disease
Child terms with annotated genes: ischemic colitis (2); Clostridium difficile colitis (2); chemical colitis (4); ulcerative colitis (147); Experimental Colitis (72); Proctocolitis (1)
Evidence codes: EXP inferred from experiment; IAGP association of genotype and phenotype; IDA direct assay; IEP expression pattern; IGI genetic interaction; IMP mutant phenotype; ISO sequence orthology

Genes annotated directly (126):
- Adam17 (a disintegrin and metallopeptidase domain 17): ISO from CTD PMID:24548422
- Adipoq (adiponectin, C1Q and collagen domain containing): IMP PMID:21479819; ISO PMID:17604368
- Adk (adenosine kinase): IMP PMID:11123368
- Adrb3 (adrenergic receptor, beta 3): ISO PMID:18492028
- Ahr (aryl-hydrocarbon receptor): ISO from CTD PMID:27783946
- Alox5 (arachidonate 5-lipoxygenase): ISO from CTD PMID:15821759
- Anxa1 (annexin A1): ISO PMID:10489933
- Apln (apelin): IEP PMID:17391779
- Apoa4 (apolipoprotein A-IV): ISO PMID:15254593
- Aqp7 (aquaporin 7): ISO PMID:15338270
- Arg1 (arginase, liver): severity, ISO PMID:28423665
- Arrb1 (arrestin, beta 1): ISO PMID:21066892
- Atp5f1d (ATP synthase F1 subunit delta): treatment, ISO PMID:23840258
- Bdnf (brain derived neurotrophic factor): IEP PMID:19932037
- Bmp6 (bone morphogenetic protein 6): ISO PMID:22361727
- Btk (Bruton agammaglobulinemia tyrosine kinase): ameliorates, IMP PMID:25379804
- Ca1 (carbonic anhydrase 1): ISO PMID:31095872
- Carmil2 (capping protein regulator and myosin 1 linker 2): ISO from ClinVar PMID:25741868
- Cat (catalase): ISO PMID:21463646
- Cckbr (cholecystokinin B receptor): ISO PMID:15102523
- Ccl2 (C-C motif chemokine ligand 2): ISO PMID:18690297
- Ccr1 (C-C motif chemokine receptor 1): ISO PMID:16399111
- Cd36 (CD36 molecule): IMP PMID:19117124
- Cd40 (CD40 antigen): ISO PMID:15591506
- Chek2 (checkpoint kinase 2): ISO from ClinVar PMID:10617473
- Chuk (conserved helix-loop-helix ubiquitous kinase): treatment, ISO PMID:17543437
- Ciita (class II transactivator): severity, IEP PMID:17043423
- Crhr2 (corticotropin releasing hormone receptor 2): ISO PMID:17586086; ISO PMID:21330446
- Ctla4 (cytotoxic T-lymphocyte-associated protein 4): ISO from ClinVar PMID:25741868
- Ctsb (cathepsin B): IEP PMID:21802389
- Ctsl (cathepsin L): IEP PMID:21802389
- Ctss (cathepsin S): IEP PMID:21802389
- Cxcl15 (C-X-C motif chemokine ligand 15): IEP PMID:17242461
- Cxcr2 (C-X-C motif chemokine receptor 2): ISO PMID:14738862
- Cyp1a1 (cytochrome P450, family 1, subfamily a, polypeptide 1): IEP PMID:21374063
- Dusp1 (dual specificity phosphatase 1): severity, IGI PMID:22461024
- Esr2 (estrogen receptor 2 (beta)): IEP PMID:21252046; ISO PMID:21252046
- Fgf15 (fibroblast growth factor 15): EXP from CTD PMID:27580383
- Gata3 (GATA binding protein 3): treatment, ISO PMID:26306417
- Gcg (glucagon): ISO from CTD PMID:22323126
- Ghrl (ghrelin): ISO from CTD PMID:19617644
- Gpihbp1 (GPI-anchored HDL-binding protein 1): ISO from ClinVar PMID:19304573
- Gsta4 (glutathione S-transferase, alpha 4): IEP PMID:15309552
- H2-M2 (histocompatibility 2, M region locus 2): ISO PMID:2257626
- H2-Q4 (histocompatibility 2, Q region locus 4): ISO PMID:2257626
- Havcr1 (hepatitis A virus cellular receptor 1): ISO PMID:23307618
- Hmox1 (heme oxygenase 1): ISO from CTD PMID:16365149; ISO PMID:22261574 | treatment, ISO PMID:21853095
- Hnf1a (HNF1 homeobox A): ISO from ClinVar PMID:25741868
- Hp (haptoglobin): treatment, ISO PMID:22457771
- Icam1 (intercellular adhesion molecule 1): ISO PMID:22261574
- Icos (inducible T cell co-stimulator): ISO PMID:14731127
- Ifng (interferon gamma): IGI PMID:16717119; ISO from CTD PMID:24548422
- Igf1 (insulin-like growth factor 1): ISO from CTD PMID:24782617
- Ikbkb (inhibitor of kappaB kinase beta): treatment, ISO PMID:17543437
- Il10 (interleukin 10): IMP PMID:22461024; ISO from CTD PMID:19238344; ISO PMID:21949848 | treatment, ISO PMID:23771723
- Il17a (interleukin 17A): IMP PMID:14962796; ISO PMID:20881082; ISO from CTD PMID:24548422
- Il1b (interleukin 1 beta): ISO PMID:22969190; ISO from CTD PMID:23810507
- Il1rl1 (interleukin 1 receptor-like 1): severity, IMP PMID:23172891
- Il33 (interleukin 33): severity, IDA PMID:23172891; IEP PMID:23172891; ISO PMID:28423665
- Il4 (interleukin 4): ISO from CTD PMID:24314293 | treatment, IDA PMID:9389741
- Il5 (interleukin 5): IEP PMID:22018693
- Il6 (interleukin 6): ISO from CTD PMID:22410118
- Itgb2 (integrin beta 2): IMP PMID:11031123
- Kdr (kinase insert domain protein receptor): ISO PMID:22261574
- Lct (lactase): ISO PMID:17218984
- Lrba (LPS-responsive beige-like anchor): ISO from ClinVar PMID:22608502
- Lrrk2 (leucine-rich repeat kinase 2): IMP PMID:21983832
- Madcam1 (mucosal vascular addressin cell adhesion molecule 1): ISO from CTD PMID:16917232
- Mc1r (melanocortin 1 receptor): IAGP PMID:16543288
- Mif (macrophage migration inhibitory factor (glycosylation-inhibiting factor)): ISO from CTD PMID:12105854; ISO PMID:17324399
- Mir150 (microRNA 150): ISO from CTD PMID:26937033
- Mpo (myeloperoxidase): ISO from CTD PMID:23810507
- Msh2 (mutS homolog 2): ISO PMID:23883737
- Muc17 (mucin 17, cell surface associated): ISO PMID:16964428 | treatment, ISO PMID:23395625
- Muc2 (mucin 2): IGI PMID:12395902; ISO PMID:19220658 | treatment, ISO PMID:21949848; ISO PMID:23395625
- Nampt (nicotinamide phosphoribosyltransferase): ISO from CTD PMID:23810507
- Nfasc (neurofascin): ISO from ClinVar
- Nfe2l2 (nuclear factor, erythroid derived 2, like 2): treatment, IEP PMID:30142311
- Nod1 (nucleotide-binding oligomerization domain containing 1): IMP PMID:20921147
- Nod2 (nucleotide-binding oligomerization domain containing 2): IMP PMID:20921147; IMP PMID:21471573; ISO PMID:16891783
- Nos2 (nitric oxide synthase 2, inducible): IEP PMID:21930116; ISO PMID:16866779; ISO from CTD PMID:17449036
- Nos3 (nitric oxide synthase 3, endothelial cell): ISO PMID:17947450
- Ntrk1 (neurotrophic tyrosine kinase, receptor, type 1): ISO PMID:20638179
- Ntrk2 (neurotrophic tyrosine kinase, receptor, type 2): ISO PMID:20638179
- Pgf (placental growth factor): IMP PMID:20142801
- Pglyrp3 (peptidoglycan recognition protein 3): ISO from ClinVar
- Pik3cg (phosphatidylinositol-4,5-bisphosphate 3-kinase catalytic subunit gamma): IMP PMID:21244371
- Pla2g2a (phospholipase A2, group IIA (platelets, synovial fluid)): IDA PMID:17982090
- Ppara (peroxisome proliferator activated receptor alpha): susceptibility, IDA PMID:20650341
- Ppargc1a (peroxisome proliferative activated receptor, gamma, coactivator 1 alpha): ISO PMID:22126533
- Ptger4 (prostaglandin E receptor 4 (subtype EP4)): IMP PMID:20833794
- Ptgs2 (prostaglandin-endoperoxide synthase 2): ISO from CTD PMID:11820457 | treatment, ISO PMID:17543437
- Rela (Rela proto-oncogene, NFKB subunit): ISO PMID:18623154; ISO from CTD PMID:23810507
- Ren1 (renin 1 structural): treatment, IMP PMID:24858618
- Retn (resistin): treatment, ISO PMID:22630819
- Sell (selectin, lymphocyte): ISO PMID:18054560
- Selp (selectin, platelet): ISO PMID:19147805
- Selplg (selectin, platelet (p-selectin) ligand): IMP PMID:22009715
- Sema3e (sema domain, immunoglobulin domain (Ig), short basic domain, secreted, (semaphorin) 3E): ISO from ClinVar PMID:25741868
- Sirt1 (sirtuin 1): ISO from CTD PMID:19940103
- Sis (sucrase isomaltase): ISO PMID:16964428
- Slc11a1 (solute carrier family 11 (proton-coupled divalent metal ion transporters), member 1): IMP PMID:19016783
- Socs1 (suppressor of cytokine signaling 1): IGI PMID:16717119
- Spx (spexin hormone): ISO from CTD PMID:40320895
- Src (src proto-oncogene, non-receptor tyrosine kinase): ISO from CTD PMID:17551092
- Stxbp3 (syntaxin binding protein 3): ISO from ClinVar PMID:25741868
- Syk (spleen tyrosine kinase): ISO from CTD PMID:33782605
- Tac1 (tachykinin 1): ISO PMID:18715640
- Tacr1 (tachykinin receptor 1): ISO PMID:18715640
- Tacr2 (tachykinin receptor 2): ISO PMID:12490601; ISO PMID:18715640
- Tes (testin LIM domain protein): ISO from CTD PMID:39237074
- Tff1 (trefoil factor 1): ISO PMID:8836141
- Timp3 (tissue inhibitor of metalloproteinase 3): ISO from CTD PMID:24548422
- Tlr3 (toll-like receptor 3): ISO PMID:20011045
- Tlr4 (toll-like receptor 4): IMP PMID:19924809; ISO PMID:19002562
- Tnf (tumor necrosis factor): ISO from CTD PMID:23810507
- Trem1 (triggering receptor expressed on myeloid cells 1): severity, IMP PMID:24453980
- Tst (thiosulfate sulfurtransferase, mitochondrial): ISO from CTD PMID:19647029
- Ttc7 (tetratricopeptide repeat domain 7): ISO from ClinVar PMID:25174867
- Ucn (urocortin): ISO PMID:21330446
- Ucn2 (urocortin 2): ISO PMID:17586086
- Ugp2 (UDP-glucose pyrophosphorylase 2): ISO from ClinVar PMID:25741868
- Vcam1 (vascular cell adhesion molecule 1): ISO PMID:22261574
- Vip (vasoactive intestinal polypeptide): IDA PMID:19661153
- Vipr2 (vasoactive intestinal peptide receptor 2): IMP PMID:21295288
- Xiap (X-linked inhibitor of apoptosis): ISO from ClinVar PMID:19398375

Further genes annotated to more specific terms (168):
Mmp1a, Mapk1, Adcy7, Cxcr4, Tnfsf15, Btnl2, H2-Eb1, Chrna7, Il1r2, Col6a3, Vegfa, Ltf, Ccdc39, Hamp, Atp5f1a, Il25, Irf4, Igf2, Casp7, Thbd, Pon1, Acsm3, Il1rn, Mmp9, Cyp24a1,
Mir21a, Itga2, Igf1r, Phex, Masp2, Cxcr1, Ace2, Gc, Sphk1, Elovl5, Gstm1, Cd68, Mmp1b, Il18rap, Fas, Mmp2, Nfkbia, Csf3, Gstt1, Irf5, Serpine1, Hnmt, Socs3, Smad4, Kcnma1,
Ythdc1, Col18a1, Ep300, Tnfrsf1a, Irf9, Ifngr1, Stat3, Cacna1d, Hnf4a, F2, Prdm1, Il23a, Aicda, Hsf1, Pon3, Casp3, Ace, Pdgfra, Tnfaip3, Kif21b, Dpep1, Card9, Msc, Cpa1, Adrb2,
Foxp3, Csf1r, Mir146, Jak2, Ptgs1, Cfb, Ptpn2, Ecm1, Psmg1, Npsr1, Atm, Hspa4, Fgf7, Rnasel, Gna12, Ccl20, Ormdl3, Trpv1, Mst1, Gpr65, Gpx1, Nkx2-3, Cxcr3, Il23r, Akt1,
Alpi, Fus, Ephb2, Slc26a3, Npy, Gck, Mtrr, Fcgr3, C3, Sin3a, Ager, Ezh2, Arpc2, Kl, Il17f, Retnlg, Lamb1, Hmgb1, Cdkn1a, Gpx2, Ccny, Dnah11, Bcl6, Lsp1, Ccr3,
Ikzf1, Cdh1, Irgm1, Mapk3, Flna, Ripk2, H2-Ab1, Ccl7, Mir155, Brinp3, Col1a1, Il12b, Itga4, Il2, Defa21, Ereg, Alb, Mir31, Birc3, Smad3, Slc6a14, Herc2, Cdh3, Defa32, Icosl,
Bcl2, Trp53, Poc1a, Abcb1a, Arx, Abcb4, Acer3, Vipr1, Ccr6, Htra1, Pdgfrb, Fgf10, Fasl, Dap, Myd88, Duox2, Alox12, Il7r
